Organism: Arabidopsis thaliana
Source: Gene Ontology annotations
Aspect: cellular component
Evidence codes: IBA biological aspect of ancestor; IEA electronic annotation

Genes annotated directly (2):
- AT5G24840: part of, IBA
- TRM11: part of, IEA

Further genes annotated to more specific terms (4):
- AT1G22270 (Trm112p-like protein)
- AT5G14600 (S-adenosyl-L-methionine-dependent methyltransferases superfamily protein)
- AT2G45730 (eukaryotic initiation factor 3 gamma subunit family protein)
- AT1G78190 (Trm112p-like protein)

GO term: tRNA methyltransferase complex
A multimeric protein complex involved in the methylation of specific nucleotides in tRNA.
Identifier: GO:0043527
Parent terms: is a methyltransferase complex
Child terms with annotated genes: tRNA (m1A) methyltransferase complex (2); tRNA (m2G10) methyltransferase complex (2)
